# autosomal dominant cutis laxa 1

Organism: Mus musculus
Source: Alliance of Genome Resources disease annotations
Evidence codes: IEA electronic annotation

An autosomal dominant cutis laxa that has material basis in heterozygous mutations in the ELN gene on chromosome 7q11.

Associated genes (1):
- Eln (elastin): implicated via orthology, IEA based on ELN (Hsa)

Identifier: DOID:0070130
Synonyms: ADCL1
Parent terms: is a autosomal dominant cutis laxa
